HSF1 (heat shock transcription factor 1)
Homo sapiens, ChEA3 tissue library, prostate

Content: genes co-expressed with the factor in samples of this tissue

Co-expressed genes (300):
ZC3H3, BOP1, PPP1R16A, FBXL6, TIGD5, SCRIB, CPSF1, SLC52A2, PUF60, OPLAH, GPAA1, MAF1, CYC1, GFUS, RECQL4, ARHGAP39, LRRC14, SSBP4, SHARPIN, SLC33A2, MROH1, ADCK5, UPF1, TONSL, ARMC6,
HGS, TBL3, KIFC2, EPHB4, PPP6R1, PTGES2, PNPLA6, GTPBP3, NDOR1, ZNF282, SKIC2, ZNF598, ZFTRAF1, POR, TELO2, BRAT1, AGAP3, HGH1, FPGS, DHX34, SLC25A39, DUS3L, CTU2, ATP13A1, XAB2,
SCAF1, NR2F6, UCKL1, MED25, TRIM28, GRINA, INTS1, HSPBP1, MAP2K2, IKBKG, MAP1S, TAF6, NELFB, CHERP, RBP4, AXIN1, DCAF15, ABCB8, RPUSD1, PGGHG, SF3A2, MYBBP1A, STRN4, POLRMT, PTDSS2,
GMEB2, E4F1, CPNE1, SRRT, SLC27A4, SCRT1, AHSG, FKBP8, TRIM65, FGB, MED24, F2, ABHD16B, OGFR, FASTK, PLOD3, FGA, FGG, FBXW5, IRAK1, NR1H2, SACK1H, ALDOB, ANAPC2, PFKL,
FAAP100, IMPDH1, IGFBP1, CRP, RAVER1, ADRM1, GPS1, SIVA1, RFNG, NCLN, RNH1, LLGL2, ABHD8, SLC25A47, THEM6, TSEN54, SNAPC4, TRAF7, CENPB, BAG6, PKN1, LBP, TMEM250, TOP3B, PRKCSH,
TAFAZZIN, CLUH, ADISSP, HAL, GNB2, ST6GALNAC4, F9, NIBAN2, TMUB1, RP11-16E18.1, FGL1, CAPN15, SCARB1, TRAF2, RHOT2, EDC4, ITIH1, ZNF787, ARHGDIA, PPP1R26, WIZ, VPS28, SERPINA1, PCK1, TF,
SBF1, DHX16, KRABD3, HILPDA, REXO1, POLD1, ITIH3, U2AF2, C8orf82, SLC66A2, DUS1L, TRABD, NUBP2, HP, UBE2O, APOC2, AP2A1, CTDP1, TFAP2B, LSR, TAT, NSMF, VTN, STK25, IFRD2,
UBL4A, CC2D1A, PELP1, APOA4, RIC8A, EHMT2, CDCA4, CSNK1G2, APOB, GIT1, COLGALT1, SLC4A2, MAP2K7, RANGAP1, MTA1, FOXK2, QTRT1, RANBP3, STARD3, APCS, NELFA, LMF2, TMEM259, LRATD2, ILF3,
RNF126, ARRDC1, DHX30, CPB2, NPW, THAP4, CA9, RPL8, BAAT, DDX39A, GC, CD151, NRBP2, TYK2, GLI4, CDC37, ITIH2, SLC29A2, ZNF707, RTEL1, MIGA2, DNAAF3, CREB3L3, PAXX, GIPC1,
PPAN, CH507-9B2.5, TBC1D10B, ST18, NOC4L, KATNB1, COMMD5, C11orf68, RP11-404G16.2, RPS6KA4, TOMM40, ARHGEF18, SAMD1, MTCH1, LRWD1, TIMM44, LIME1, SLC22A7, DDX49, SELENOO, SNRPB, TPD52L2, ITPR3, SLC10A3, THOP1,
PPP2R1A, NCKIPSD, AKT1, YIF1A, SAMD10, SMPD4, FBXL19, YDJC, CD320, NUP62, SIPA1, INPP5E, MRPL38, CDK9, PKMYT1, VARS2, ANGPTL8, PMPCA, PRMT1, GPRIN1, PPAN-P2RY11, LRP5, ZNF335, FASTKD4, SSTR5,
COASY, PPP5C, SLC75A1, SYBU, RP11-771F20.1, CHTF18, MROH6, TMEM161A, KLF16, DNM2, MAP3K11, RAD23A, TUBGCP2, CLPP, C8A, DGKZ, CARM1, STXBP2, DHX37, SH2B2, TNPO2, XRCC3, NDUFB9, CACTIN, TEPSIN
